Transcription factor: FOXH1 (forkhead box H1)
Species: Homo sapiens
Database: ChEA3 tissue library, cervix
Content: genes co-expressed with the factor in samples of this tissue

Co-expressed genes (300):
RP13-104F24.1, PBX4, MROH7-TTC4, PRSS30P, LRRC18, RP11-32P22.1, TDO2, OR10V3P, TRMT112P3, RP11-157D18.2, ATP5MC1P3, RP11-489M13.1, GCSHP4, TTC39DP, ELOCP22, RPL34P3, RP13-313G19.2, ZNF733P, USP12PX, RP11-323C15.1, RPS6P21, RP11-419L20.2, BEND7P1, NANOGP7, RP11-420K14.2,
CTD-2062A1.2, YWHAQP7, AC005189.6, NDUFB4P3, RPL23AP19, KARS1P3, NANOGP8, EIF3LP1, TMSB4XP2, KCNA1, CD46P1, FDPSP8, SIGLEC12, TPM3P8, NPY6RP, OR52K3P, HNRNPA3P2, FAM197Y3, RP11-297L17.6, RP11-807C20.2, RP11-680H20.1, ANP32D, RP11-299H22.3, KLKP1, FCRL4,
CCR3, IPO7P1, VN1R1, RPA4, HAAO, CLEC4M, CCDC17, ASIC4, RPSA2, CYCSP40, MTND5P24, THAP5P1, C1orf141, SUSD3, RPL23AP75, TTLL2, ARG1, SLC12A1, ZNF138, AC092569.2, RP11-445P17.5, TCERG1L, FAM197Y7, AC005300.5, ANXA2P2,
SPATA31C1, TPM3P4, ASZ1, DDX10P1, KRT8P25, CDH8, LRRC77P, RPL5P27, CCDC163, ARHGAP19-SLIT1, MTCP1, TMEM70, RP4-576H24.2, TSPAN32, TXLNGY, TATDN1P1, RPS18P6, RP11-440K22.1, APOA2, FMO9P, RAX2, RP11-583F2.1, RP11-83A24.1, SLC22A11, CYB561D2,
CACNA1F, RPL12P37, ARL11, DEFA3, RP11-631M6.3, PPBP, RPS3AP41, RP11-331G2.6, HFE, MINAR2, HMGN1P10, GPR18, LURAP1, TRPM1, P2RX1, BNIP3P1, EXOC6, CXCR2, AOC4P, CTBS, FRMD1, CNGA1, RP11-119H12.1, PRR29, RP11-213G2.3,
RPS10P16, NAPB, FTH1P11, RP11-128B16.5, CDH15, RP4-765C7.2, EPHB1, CMTM2, RP11-208P4.1, KCNH7, RPS7P15, TEKT2, MIA, DNAI7, RPSAP36, DACH2, ZSCAN16, SIRPD, CCDC28A, SETD4, RPL6P8, CCDC158, RP11-762H8.2, IL23R, SERPINB10,
EPHX4, ZNF215, RP11-193E15.4, GABRA4, DNAH3, RPL9P18, CCDC40, NKPD1, CTD-2547L16.3, ACP7, S100Z, RPS3AP26, HMGB1P3, PACC1, SLC66A3, PDLIM1P4, IFT27, FAM186A, GRK7, PPP1R17, AC007906.1, RPL23AP16, UBXN2B, LSMEM1, INTS6P1,
LYL1, CLEC12B, TXK, SRCIN1, SAAL1, RPUSD3, TMEM169, BBS4, CCN6, OR1AB1P, RUBCNL, SLC19A4P, RABIF, MIOX, PSMD10P2, RPL3P8, DNAAF11, UNC50, KCTD6, SLC6A16, LARP1BP2, AC105342.1, DYDC2, IGDCC3, FABP7,
DECR2, LGALS17A, COQ7, B3GNT6, RESF1, ZNF2, BSND, EML6, C19orf44, ODR4, KRT26, VWC2, HMGB1P8, SACM1L, ZNF738, CPEB4, KATNBL1, SEC61A2, STIM2, ZNF709, CARMIL2, GPRC5C, QRICH2, E2F3, SRGN,
RPL35AP35, TIMM29, CTD-2542C24.2, SRPK3, PRDM14, TMEM220, RP11-80H18.3, EEF1A1P17, USP6, CASS4, CCDC175, TMEM218, TP53AIP1, KCNMB3, LYSMD4, CDC42P5, CXCR1, ADH4, CTC-458A3.1, RP11-532L16.1, RP11-452D2.2, CNPY1, ZNF10, ZNF831, KLHL2,
RPL6P2, RP11-358L22.2, COPS7B, LRRC37A11P, ANXA13, PTS, TREML3P, GPC2, ELP4, CTB-167G5.6, ZNF962P, GZF1, NMUR1, CHCHD1, CSF3R, BIN2, PROK2, RPL15P21, RP11-343H5.4, ANKMY2, SKIC8, MSS51, LY75, SLC25A27, RP5-1174J21.2,
MNDA, SDR16C6P, CSAD, CDKL3, IPMK, RNF170, SPATC1, TM2D1, RP11-209M4.1, HSF2, TSGA10, ADAT2, B3GNT8, MMP25, RP11-444E17.6, PPM1M, ZRSR2, NECAP1, ABHD5, SLC35B3, SAGE1, OOSP1, PLIN5, ZDHHC6, RP4-800G7.2
